protein tyrosine kinase activator activity
Homo sapiens, miEAA, miRPathDB GO Molecular function mature

microRNAs (1):
hsa-miR-4799-5p
